# hereditary spastic paraplegia 74

Organism: Drosophila melanogaster
Source: Alliance of Genome Resources disease annotations
Evidence codes: IEA electronic annotation

A hereditary spastic paraplegia that has material basis in mutation in the IBA57 gene on chromosome 1q42.

Associated genes (1):
- CG8043 (uncharacterized protein): implicated via orthology, IEA based on IBA57 (Hsa)

Identifier: DOID:0110819
Synonyms: autosomal recessive spastic paraplegia 74; SPG74
Parent terms: is a autosomal recessive disease; is a hereditary spastic paraplegia
